# mmu-miR-683

Organism: Mus musculus
Source: RegNetwork

Targets (349):
Agap3 Parp10 Zfhx4 Fbxo42 Dppa3 Aif1 Slc25a11 Map2k7 Med12 Arhgap26 Mapk10 Hspa12a Aqp6 AI661453 Caskin1 Arl11 Chd6 Edc4 Kif26a Amer1 Mmrn1 Kcnj10 Ube2ql1 Etfa Crisp2
Palld Rcc1 Faf1 Nfkbib Marchf10 Ccl21a Polr1a Slc15a3 Fuz Zc3h7a Rab43 Agbl5 Cab39 Tbx18 Taok1 Gmnc Invs Zmynd11 Csf3 St6gal1 Pknox1 Chst4 Accsl Arhgap33os Gabra2
Kpnb1 Runx1t1 Pold4 Mia Tex35 Elavl2 Eif2s1 Son Trappc8 Stau2 Edn2 Dcun1d4 Srsf7 Psmb11 Dyrk1a Asap2 Snta1 Phc2 Zpbp2 Sertad4 Kdm3a Otud7b Crct1 Ptpn14 Zfr
Ppip5k1 Fam53c Zfp335 Rab5b Eva1c Lats2 Srpx2 Iqgap2 Arid5a Rab24 Pacsin2 Rfx7 Cdc16 Cd52 Dsn1 Slain1 Srpk1 Tcim Per1 Fxr2 Pla2g3 Sh3glb2 Ube2d2a Zcchc2 Camta1
Fam131b Nhsl1 Aloxe3 Trpv2 4930581F22Rik Naa40 Il3 Uba7 Optc Ncoa1 Trim44 Hsd17b4 Pigh Dnmt3a Ccl21c Atxn1l Icam2 Mindy4 Pla2g15 Rabl2 Ctc1 Zfp866 Dock5 Mapk8 Pcbp4
Tm9sf3 Ccnt2 Maz Mlec Tgfbr1 Plp1 Lipt2 Actb Atxn7l3 Dab2ip Tmem255a Bnip3l Cd247 Syn2 Rassf2 Scn8a Fam149b Emc4 Cdca8 Nrxn2 Frk Mapk9 Ncbp3 Drd2 Rab6b
Nacc2 Trim33 Parm1 Stc1 Gsg1l Plppr4 Cdk19 Cog4 D430041D05Rik Hnrnpd Rgs3 Ttc28 Crebzf Pclo Pals1 Hmgxb3 Smarcd2 Cstdc2 Negr1 Fam114a2 Ap3b1 Ccnj Hrk Syne2 Ankrd24
Dnajb1 Lrp6 Chrac1 Golga4 Mtf1 Clec4f Gphb5 Sdc3 Slc25a14 Wif1 Ttc21b B530045E10Rik Efnb2 Ctbp2 Creg2 Ube2q2 Marcks Gm4814 Snai1 Ifng Sec62 Det1 Pcnx1 Rgp1 Zbtb39
Mgmt Serpina5 Mapre1 Osbpl11 Prx Cnot2 Tmem176a Smim45 Limd2 Lyrm4 E2f5 Zer1 Klhdc8a Crtac1 Prpf4b Rsrp1 Dmd Pdap1 Glyr1 Capzb BC055111 Spry4 Sh2b1 Lpl Ccnb3
Itgb1bp2 Sp5 Arid4a Lmtk3 Bach2 Ptprt Bola3 Nek9 Sez6 1700016H13Rik 5430402E10Rik Kcna5 Nags Nsg2 Ppfibp1 Barhl1 Hoatz Naa25 Raver2 Ube3a Rere Zdhhc18 Def6 Zfp827 Tmem150a
Mme Slc39a13 Kdm4a Bcl7a Mtf2 Apoa4 Kdm2a Aar2 Amfr Dmrtc2 Slc12a1 Prelid1 Zmiz1 Mapkbp1 Ppp1r3f Nr6a1 Zfp143 Myo1e Plbd2 Plek2 Icmt Skp2 Shroom1 Serf2 Syn3
Bhlhe40 Cdkal1 Arfgef2 Ss18 Eif4e2 Pdpk1 Arhgef12 Qki Spty2d1 Rapgef1 Tnrc18 Dnaja3 Dpp4 Armc9 Slc24a2 Tnrc6b Bptf Mcemp1 Map3k8 Rapgef6 Spo11 Tnni3k 1810009A15Rik Kifc2 Lrch3
Tkfc Mapre3 Mecp2 Lmod1 Itih1 Myo5b Nefm Hectd2 Hnrnph1 Ilf3 Ubr5 Trit1 Ebf3 Raly Oxr1 Adam19 Prcc Orc5 Ca1 Dclre1a Irs1 Foxp1 Sestd1 Lemd2 Sort1
Slc39a9 Socs5 Aopep Ms4a7 Btf3l4 Nfix Inpp5d Kat6a Oser1 Dlx1 Sox6 Unc45b Golga2 Aqp9 Pcdh12 App Klrk1 Ufc1 Itgae Ranbp9 Cacna1e Ywhaq Angel2 Map3k12
